GO term: C-X-C motif chemokine 12 receptor activity
Species: Rattus norvegicus
Database: Gene Ontology annotations
Description: Combining with the C-X-C motif chemokine 12 (CXCL12) and transmitting the signal from one side of the membrane to the other to initiate a change in cell activity.
Identifier: GO:0038147
Synonyms: CXCL12 receptor activity; stromal cell-derived factor-1 receptor activity
Parent terms: is a C-X-C chemokine receptor activity
Aspect: molecular function
Evidence codes: ISO sequence orthology; ISS sequence or structural similarity

Genes annotated directly (1):
- Cxcr4 (C-X-C motif chemokine receptor 4): enables, ISS; ISO
